Gene list: MP:0000743 muscle spasm
Species: Mus musculus
Database: Enrichr library MGI Mammalian Phenotype 2017
Set type: genes associated with a phenotype

Genes (23):
- Lama2 (laminin, alpha 2)
- Grid2 (glutamate receptor, ionotropic, delta 2)
- Dync1h1 (dynein cytoplasmic 1 heavy chain 1)
- Hmx3 (H6 homeobox 3)
- Atcay (ATCAY kinesin light chain interacting caytaxin)
- Slc6a5 (solute carrier family 6 (neurotransmitter transporter, glycine), member 5)
- Reln (reelin)
- Dst (dystonin)
- Glrb (glycine receptor, beta subunit)
- Glra1 (glycine receptor, alpha 1 subunit)
- Usp14 (ubiquitin specific peptidase 14)
- Cntnap1 (contactin associated protein-like 1)
- Ppt2 (palmitoyl-protein thioesterase 2)
- Cacna1a (calcium channel, voltage-dependent, P/Q type, alpha 1A subunit)
- Cacnb4 (calcium channel, voltage-dependent, beta 4 subunit)
- Tfap2b (transcription factor AP-2 beta)
- Hydin (HYDIN, axonemal central pair apparatus protein)
- Agrn (agrin)
- Gan (giant axonal neuropathy)
- Hoxa1 (homeobox A1)
- Hmx2 (H6 homeobox 2)
- Grm1 (glutamate receptor, metabotropic 1)
- Clcn1 (chloride channel, voltage-sensitive 1)
